Organism: Mus musculus
Source: MSigDB 2026.2.Mm, Mammalian Phenotype Ontology

Members (324):
Wdr13, Vapb, Ahsg, Ush1c, Atp13a3, Inmt, Gnao1, Zer1, Pnpla2, Sytl4, Ubr7, Mstn, Ism1, Osbpl11, Nln, Crebbp, Popdc1, Gpat3, Foxd2, Dspp, F2rl1, Hnrnpc, Ptprd, Pla2g1b, Slitrk1,
Mpzl3, Ces1d, Cacna1b, Atp5if1, Arhgap17, Epb41l1, Robo4, Notch3, Cxcr2, Mir184, Gpr82, Mapk8, Rbpj, Dennd5b, Ppm1l, Zbtb21, Prmt9, Irgm1, Ddit4l, Tlr4, Mtnr1b, Zbtb22, Sik3, Gcgr, Il2ra,
Pstpip2, Gm16364, Me1, Phox2a, 4933402J07Rik, Fstl3, Acot11, Tmprss2, Aasdhppt, Plekha1, Leprot, Mark2, Igf2bp2, Fto, Mtmr6, Ctif, Sdc1, Mpdz, Ppara, Pfn1, Iapp, Ap2a1, Pik3r1, Rtbdn, Zfp467,
Tmem87a, Or4m1, Pdk4, Dact3, Gatm, Akt1, Slc13a5, Mir92b, Gpbp1, Clcnkb, Cdc20, Cops7a, Crbn, D630045J12Rik, Wdr11, Trex1, Slc5a2, Sars1, Abhd6, Rnf10, Xaf1, Baat, Acbd5, Fgf23, Txnip,
Gcg, Sgms2, Sra1, Angptl2, Spp1, Slc17a9, Gast, Tars3, Tgm6, Brd2, Fads1, Elovl6, Col1a1, Abhd14a, Mgll, Pparg, Socs3, Dpp9, Wdr6, Snap25, Grb14, Nos3, Cacna1c, Cyp27a1, Sdc3,
Slc1a4, Rcan2, Gnas, Rnf123, Gpr21, Lpar1, Adgra1, Fabp5, Rapgef3, Ptpn1, Naa10, Ghrl, Ppp1r3b, Cox4i2, Rab11fip3, Pask, Slc6a8, Scn3a, Akap13, Ccl26, Bola2, Creb3, Ffar1, Inppl1, Pnmt,
Sorbs1, Pdzd2, Cyp17a1, Stim1, Atf4, C1qtnf5, Sstr5, Phf8, Oprm1, Scube3, Kcnb1, Ucn3, Cep19, Ucp3, Gdf3, Dnajc30, Lmna, Rock2, Plin5, Ppargc1a, Prkag2, Csmd1, Camkk2, Slc29a1, Crispld2,
Prg4, Kmt2d, Mboat4, Cxcl14, Inpp5k, Or12d17, Emc10, Hbs1l, Atp5po, Il10ra, Gal3st1, Per2, Cep128, Usp20, Abcc9, Scyl1, Zfp217, Drgx, Ncoa3, Ccdc92, Scn4a, Socs7, Duoxa2, Lepr, Stx16,
Or2y1g, Mbd5, Mogat2, Septin5, Bcat2, Acot13, Foxo6, Dok1, Fam163a, Fnip1, Lnpep, Stmn4, Arv1, Lmod3, Slc16a13, Sertad2, Acoxl, Stra6, Ptpn11, Dpp4, Apmap, Ten1, Nfat5, Slc25a4, Cnot3,
Krt8, Mtfmt, Zbtb20, Pdpr, Pdlim4, H1f8, Slc5a1, Dhtkd1, Tlr2, Pgr, Tpo, Tgfb1, Epm2a, Pcsk2, Cers6, Tcf7l2, Epm2aip1, Chrm3, Fbn2, Scd1, Kl, Abhd11, Atp8b1, Actb, Hsd11b1,
Adra2a, Irx3, Thra, Nos2, Traj18, Setx, Nsun2, Vamp4, Cbl, Itprid2, Lgals12, Alkal2, Lcorl, Lrp6, Atp1a3, Slurp1, Bmp10, Akap5, Spice1, Lncenc1, Jmjd8, Apol6, Tuft1, Rbl1, Snhg14,
Cibar1, Mark3, Retn, St3gal5, Peli1, Syce1, Rabgap1, Mapk13, Bscl2, Prkcd, Rpl13a, Gsk3a, Zfp422, Lrrc15, C1qtnf7, Tg, Lrrn3, Adipor2, Adcy1, Ccl2, Prkar2b, Loricrin, Tspan12, Abhd17a, Retnla,
Ehf, G0s2, Npy6r, Dgat1, Rab11a, Cidec, Slc27a5, Mpv17l, Pskh1, Dcun1d3, Mgme1, Adig, Tmem116, Afap1l2, Pdp1, Fastk, Abcd3, Klf15, Agpat2, Tgfb1i1, Rnf34, Bub1b, Fbxo30, Klhl32

Gene set: MP_IMPROVED_GLUCOSE_TOLERANCE
better than the normal response to oral consumption or intravenous injection of specified amounts of glucose and indicative of insulin sensitivity; measured by determining whole blood or plasma sugar level in a fasting state before and after taking glucose at specified intervals
Exact source: MP:0005292
